# spinocerebellar ataxia, autosomal recessive 24

Organism: Homo sapiens
Source: GenCC gene-disease validity submissions

Genes (1):
- UBA5 (ubiquitin like modifier activating enzyme 5): limited (autosomal recessive, Labcorp Genetics (formerly Invitae)) PMID:610553 PMID:26872069; moderate (autosomal recessive, PanelApp Australia) PMID:26872069 PMID:27545674

Identifier: MONDO:0014934
